Organism: Mus musculus
Source: Gene Ontology annotations
Aspect: molecular function
Evidence codes: EXP inferred from experiment; IBA biological aspect of ancestor; IDA direct assay; IEA electronic annotation; ISO sequence orthology; TAS traceable author statement

Genes annotated directly (1):
- Pikfyve (phosphoinositide kinase, FYVE type zinc finger containing): enables, IDA PMID:10419465; EXP PMID:10567352; IDA PMID:11123925; EXP PMID:21349843; 6 more

GO term: 1-phosphatidylinositol-3-phosphate 5-kinase activity
Catalysis of the reaction: a 1-phosphatidyl-1D-myo-inositol 3-phosphate + ATP = a 1-phosphatidyl-1D-myo-inositol 3,5-bisphosphate + ADP + H+.
Identifier: GO:0000285
Synonyms: phosphatidylinositol-3-phosphate 5-kinase activity
Parent terms: is a phosphatidylinositol kinase activity
